chr10 60923023 60960844
Mus musculus, miEAA, miRBase Cluster precursor

microRNAs (2):
mmu-mir-6408, mmu-mir-466j
